# MutLbeta complex binding

Organism: Bos taurus
Source: Gene Ontology annotations
Aspect: molecular function
Evidence codes: IEA electronic annotation

Binding to a MutLbeta mismatch repair complex.

Genes annotated directly (1):
- MCM8 (minichromosome maintenance 8 homologous recombination repair factor): enables, IEA

Identifier: GO:0032406
Parent terms: is a mismatch repair complex binding
